# Short clavicles

Organism: Homo sapiens
Source: Human Phenotype Ontology gene annotations

Reduced length of the clavicles.

Genes with this phenotype in their diseases (34):
- LMNA (lamin A/C): restrictive dermopathy 2 (OMIM:619793, 2/2); dilated cardiomyopathy-hypergonadotropic hypogonadism syndrome (OMIM:212112); Hutchinson-Gilford progeria syndrome (ORPHA:740, occasional); 1 more
- DYNC2LI1 (dynein cytoplasmic 2 light intermediate chain 1): short-rib thoracic dysplasia 15 with polydactyly (OMIM:617088)
- SALL4 (spalt like transcription factor 4): IVIC syndrome (OMIM:147750, 4/26)
- FIG4 (FIG4 phosphoinositide 5-phosphatase): Yunis-Varon syndrome (OMIM:216340, 1/2)
- B4GALT7 (beta-1,4-galactosyltransferase 7): Ehlers-Danlos syndrome, spondylodysplastic type, 1 (OMIM:130070)
- FLNA (filamin A): Melnick-Needles syndrome (OMIM:309350, 2/2); Melnick-Needles syndrome (ORPHA:2484, frequent)
- ZMPSTE24 (zinc metallopeptidase STE24): mandibuloacral dysplasia with type B lipodystrophy (OMIM:608612, 1/1); restrictive dermopathy 1 (OMIM:275210, 7/7); Hutchinson-Gilford progeria syndrome (ORPHA:740, occasional)
- RUNX2 (RUNX family transcription factor 2): cleidocranial dysplasia 1 (OMIM:119600, 1/3); Cleidocranial dysplasia (ORPHA:1452, very frequent)
- LEMD2 (LEM domain nuclear envelope protein 2): Marbach-Rustad progeroid syndrome (OMIM:619322, 1/2)
- CHD4 (chromodomain helicase DNA binding protein 4): Sifrim-Hitz-Weiss syndrome (OMIM:617159, 1/6)
- FBXL3 (F-box and leucine rich repeat protein 3): intellectual disability, short stature, facial anomalies, and joint dislocations (OMIM:606220, 2/2)
- FAT4 (FAT atypical cadherin 4): van Maldergem syndrome 2 (OMIM:615546)
- TBX3 (T-box transcription factor 3): ulnar-mammary syndrome (OMIM:181450)
- CDC42BPB (CDC42 binding protein kinase beta): Chilton-Okur-Chung neurodevelopmental syndrome (OMIM:619841, 1/14)
- TRIP11 (thyroid hormone receptor interactor 11): achondrogenesis type IA (OMIM:200600)
- TWIST1 (twist family bHLH transcription factor 1): Sweeney-Cox syndrome (OMIM:617746, 1/2)
- HOXD13 (homeobox D13): brachydactyly type E1 (OMIM:113300)
- ALX4 (ALX homeobox 4): Enlarged parietal foramina (ORPHA:60015, very rare)
- ATP7A (ATPase copper transporting alpha): occipital horn syndrome (OMIM:304150)
- SCARF2 (scavenger receptor class F member 2): van den Ende-Gupta syndrome (OMIM:600920, 1/4)
- RSPO2 (R-spondin 2): Humerofemoral Hypoplasia with Radiotibial Ray Deficiency (OMIM:618022)
- IDUA (alpha-L-iduronidase): Hurler syndrome (OMIM:607014)
- NSDHL (NAD(P) dependent 3-beta-hydroxysteroid dehydrogenase NSDHL): CHILD syndrome (OMIM:308050, occasional)
- CBFB (core-binding factor subunit beta): cleidocranial dysplasia 2 (OMIM:620099, 1/7)
- SRCAP (Snf2 related CREBBP activator protein): Floating-Harbor syndrome (OMIM:136140, 1/9); Floating-Harbor syndrome (ORPHA:2044, occasional)
- NAA10 (N-alpha-acetyltransferase 10, NatA catalytic subunit): microphthalmia, syndromic 1 (OMIM:309800)
- TBX5 (T-box transcription factor 5): Holt-Oram syndrome (OMIM:142900, 41/56)
- MSX2 (msh homeobox 2): Enlarged parietal foramina (ORPHA:60015, very rare); parietal foramina with cleidocranial dysplasia (OMIM:168550)
- RNU12 (RNA, U12 small nuclear): craniosynostosis-anal anomalies-porokeratosis syndrome (OMIM:603116, 5/6)
- XYLT1 (xylosyltransferase 1): Desbuquois dysplasia 2 (OMIM:615777); XYLT1-CDG (ORPHA:370930, frequent)
- BCOR (BCL6 corepressor): microphthalmia, syndromic 1 (OMIM:309800)
- FGFR2 (fibroblast growth factor receptor 2): FGFR2-related bent bone dysplasia (ORPHA:313855, very frequent); bent bone dysplasia syndrome 1 (OMIM:614592, 14/14)
- DCHS1 (dachsous cadherin-related 1): van Maldergem syndrome 1 (OMIM:601390, 3/4)
- BGN (biglycan): X-linked spondyloepimetaphyseal dysplasia (OMIM:300106)

Further genes annotated to more specific terms (3):
BMPR1A, PORCN, PTEN

Identifier: HP:0000894
Synonyms: Clavicular hypoplasia; Hypoplastic clavicles; Short collarbone; Underdeveloped clavicles
Parent terms: is a Aplasia/Hypoplasia of the clavicles
Child terms with annotated genes: Midclavicular hypoplasia (3)
